Organism: Homo sapiens
Source: Rat Genome Database disease ontology annotations
Evidence codes: EXP inferred from experiment; IAGP association of genotype and phenotype

Genes annotated directly (1):
- HADH (hydroxyacyl-CoA dehydrogenase): EXP from CTD; IAGP from ClinVar; IAGP from OMIM; 11 more

Disease: 3-Hydroxyacyl-CoA Dehydrogenase Deficiency
Identifier: DOID:9001715
Synonyms: 3-Alpha-Hydroxyacyl-Coenzyme A Dehydrogenase Deficiency; 3-Hydroxyacyl-Coenzyme A Dehydrogenase Deficiency; DEFICIENCY OF 3-HYDROXYACYL-COA DEHYDROGENASE; HAD Deficiency; HADH Deficiency; HADHSC Deficiency
Parent terms: is a inherited metabolic disorder
